Organism: Arabidopsis thaliana
Source: Gene Ontology annotations
Aspect: biological process
Evidence codes: IBA biological aspect of ancestor; IDA direct assay; IEA electronic annotation; IEP expression pattern; IGI genetic interaction; IMP mutant phenotype

Genes annotated directly (20):
- AT1G09300 (Metallopeptidase M24 family protein): acts upstream of or within, IMP PMID:25862457
- PBS2 (cysteine and histidine-rich domain-containing protein RAR1): acts upstream of or within, IMP PMID:15976272
- LEA7 (Late embryogenesis abundant protein (LEA) family protein): involved in, IDA PMID:25988244
- COR15A (cold-regulated 15a): acts upstream of or within, IDA PMID:18540080
- psbH (photosystem II protein H): involved in, IEA
- CLASP (CLIP-associated protein): acts upstream of or within, IMP PMID:17873093
- AT1G64460 (phosphatidylinositol 4-kinase gamma-like protein): acts upstream of or within, IEP PMID:32788299
- LEA18 (Late embryogenesis abundant protein, group 1 protein): involved in, IDA PMID:27006402
- LEA4-5 (Late Embryogenesis Abundant 4-5): involved in, IDA PMID:27006402
- CPN60A (chaperonin-60alpha): acts upstream of or within, IMP PMID:33326777
- PSAG (photosystem I subunit G): acts upstream of or within, IMP PMID:12068106
- ERD14 (Dehydrin family protein): involved in, IDA PMID:18359842; IBA
- AT5G06130 (chaperone protein dnaJ-like protein): acts upstream of or within, IGI with AT5G61670 PMID:25675505
- AT1G79600 (Protein kinase superfamily protein): acts upstream of or within, IMP PMID:23632854
- ERD10 (Dehydrin family protein): involved in, IDA PMID:18359842; IBA
- EMB1241 (Co-chaperone GrpE family protein): acts upstream of or within, IGI with UniProtKB:P0C058 PMID:32038688
- AT1G12490 (F-box associated ubiquitination effector family protein): acts upstream of or within, IDA PMID:28184867
- HSP81-2 (heat shock protein 81-2): acts upstream of or within, IMP PMID:14592967 | involved in, IBA
- AT5G61670 (orange protein): acts upstream of or within, IGI with AT5G06130 PMID:25675505; IMP PMID:25675505
- SVR3 (elongation factor family protein): involved in, IMP PMID:21187014

Genes annotated directly: involved in, IBA (18):
- AT3G06610 (DNA-binding enhancer protein-like protein)
- AT3G12850 (COP9 signalosome complex-related / CSN complex-like protein)
- AT4G39130 (Dehydrin family protein)
- BAG1 (BCL-2-associated athanogene 1)
- BAG2 (BCL-2-associated athanogene 2)
- BAG3 (BCL-2-associated athanogene 3)
- BAG4 (BCL-2-associated athanogene 4)
- COR47 (cold-regulated 47)
- CR88 (Chaperone protein htpG family protein)
- FUS6 (COP9 signalosome complex subunit 1)
- HSP81-3 (heat shock protein 81-3)
- Hsp81.4 (HEAT SHOCK PROTEIN 81.4)
- Hsp89.1 (HEAT SHOCK PROTEIN 89.1)
- HSP90.1 (heat shock-like protein)
- LEA (dehydrin LEA)
- LTI30 (dehydrin family protein)
- RAB18
- XERO1 (dehydrin xero 1)

GO term: protein stabilization
Any process involved in maintaining the structure and integrity of a protein and preventing it from degradation or aggregation.
Identifier: GO:0050821
Synonyms: positive regulation of protein stability; protein stabilisation
Parent terms: is a regulation of protein stability
